# behavioral despair

Organism: Rattus norvegicus
Source: Rat Genome Database, Mammalian Phenotype annotations

depression assayed by reduced escape attempts and/or immobility when placed in a stressful situation such as a forced swim test or a suspension test; or failure to seek pleasurable stimuli

Genes whose perturbation gives this phenotype (1):
- Gad1 (glutamate decarboxylase 1): PMID:33293518

Identifier: MP:0002573
Synonyms: behavioural despair
Parent terms: is a increased depression-related behavior
